GO term: protein localization to chromatin
Species: Macaca mulatta
Database: Gene Ontology annotations
Description: Any process in which a protein is transported to, or maintained at, a part of a chromosome that is organized into chromatin.
Identifier: GO:0071168
Synonyms: protein localisation to chromatin
Parent terms: is a protein localization to chromosome
Child terms with annotated genes: protein localization to heterochromatin (3)
Aspect: biological process
Evidence codes: IEA electronic annotation

Genes annotated directly: involved in, IEA (24):
- LEF1 (lymphoid enhancer binding factor 1)
- WAPL (WAPL cohesin release factor)
- RAD21 (RAD21 cohesin complex component)
- PARP1 (poly(ADP-ribose) polymerase 1)
- APLF (aprataxin and PNKP like factor)
- FAM47E (family with sequence similarity 47 member E)
- LEMD2 (LEM domain nuclear envelope protein 2)
- ZMYND8 (zinc finger MYND-type containing 8)
- MRNIP (MRN complex interacting protein)
- PLK1 (polo like kinase 1)
- ESR1 (estrogen receptor 1)
- TONSL (tonsoku like, DNA repair protein)
- MCM9 (minichromosome maintenance 9 homologous recombination repair factor)
- INTS8 (integrator complex subunit 8)
- UHRF1 (ubiquitin like with PHD and ring finger domains 1)
- MCM8 (minichromosome maintenance 8 homologous recombination repair factor)
- TNRC18 (trinucleotide repeat containing 18)
- BRD2 (bromodomain containing 2)
- HLTF (helicase like transcription factor)
- ERCC6 (ERCC excision repair 6, chromatin remodeling factor)
- INTS6 (integrator complex subunit 6)
- CHMP7 (charged multivesicular body protein 7)
- MMS22L (MMS22 like, DNA repair protein)
- BRD3 (bromodomain containing 3)

Further genes annotated to more specific terms (3):
CBX5, PPHLN1, TASOR
